GO term: positive regulation of DNA-templated transcription
Species: Nakaseomyces glabratus CBS 138
Database: Gene Ontology annotations
Description: Any process that activates or increases the frequency, rate or extent of cellular DNA-templated transcription.
Identifier: GO:0045893
Synonyms: positive regulation of cellular transcription, DNA-dependent; positive regulation of transcription, DNA-dependent; positive regulation of transcription, DNA-templated; up regulation of transcription, DNA-dependent; up-regulation of transcription, DNA-dependent; upregulation of transcription, DNA-dependent
Parent terms: is a regulation of DNA-templated transcription; is a positive regulation of RNA biosynthetic process
Regulates: positively regulates DNA-templated transcription
Child terms with annotated genes: positive regulation of DNA-templated transcription, elongation (2); positive regulation of mating-type specific transcription, DNA-templated (2); positive regulation of transcription by RNA polymerase II (27); positive regulation of termination of DNA-templated transcription (1); positive regulation of DNA-templated transcription initiation (3)
Aspect: biological process
Evidence codes: IDA direct assay; IEA electronic annotation; IEP expression pattern

Genes annotated directly (4):
- CST6 (Cst6p): acts upstream of or within, IEP PMID:39714155
- PHO4 (phosphate-sensing transcription factor PHO4): acts upstream of or within, IDA PMID:40533454
- SUS1 (Sus1p): acts upstream of or within, IEA
- ZAP1 (Zap1p): acts upstream of or within, IEP PMID:39494883

Further genes annotated to more specific terms (30):
AP1 CAGL0B00242g CAGL0B04037g CAGL0D02002g CAGL0D02992g CAGL0D05478g CAGL0F06039g CAGL0H03751g CAGL0H10318g CAGL0I06985g CAGL0J04400g CAGL0J11638g CAGL0K02343g CAGL0L12650g CAGL0M11286g GLC7 GLN3 MATalpha1 MCM1 PDC2 PDR1 RPN4 SET1 SKN7 SNF1
STB5 TOG1 TSA1 UPC2A YPK2
